Disease: developmental and epileptic encephalopathy 96
Species: Homo sapiens
Database: Rat Genome Database disease ontology annotations
Description: A developmental and epileptic encephalopathy characterized by onset of seizures in the first days or weeks of life that has material basis in heterozygous mutation in the NSF gene on chromosome 17q21.
Identifier: DOID:0070377
Synonyms: DEE96
Parent terms: is a autosomal dominant disease; is a developmental and epileptic encephalopathy
Evidence codes: IAGP association of genotype and phenotype

Genes annotated directly (1):
- NSF (N-ethylmaleimide sensitive factor, vesicle fusing ATPase): IAGP from OMIM
